Langerhans-cell histiocytosis
Drosophila melanogaster, Alliance of Genome Resources disease annotations

A histiocytosis that is characterized by clonal proliferation of Langerhans cells.

Identifier: DOID:2571
Synonyms: generalized histiocytosis; Hand Schueller Christian Disease; Hand Schueller Christian Syndrome; Hand Schüller Christian Disease; Hand Schüller Christian Syndrome; Hashimoto-Pritzger Disease
Parent terms: is a interstitial lung disease; is a histiocytosis
Evidence codes: IEA electronic annotation

Associated genes (1):
- Raf (Raf oncogene): implicated via orthology, IEA based on Braf (Mmu)
